response to insecticide (GO:0017085)
Rattus norvegicus, miEAA, GO Annotations indirect mature

microRNAs (3):
- rno-let-7d-5p
- rno-miR-210-3p
- rno-miR-181d-3p
